Transcription factor: GRHL3 (grainyhead like transcription factor 3)
Species: Homo sapiens
Database: TransmiR v3, literature

Repressed microRNAs (1):
- hsa-mir-21: PMID 22614019
